Organism: Caenorhabditis elegans
Source: Alliance of Genome Resources curated wild-type expression

Genes expressed here (1):
- mab-5 (Homeobox protein mab-5): (Nematoda Life Stage, immunohistochemistry) PMID:8103754

Structure: P10.ppp
post-embryonic cell of pedigree P10.ppp
Identifier: WBbt:0007223
Parent terms: is a post-embryonic cell
